Genomic screening in children: BabyScreen+
Homo sapiens, PanelApp Australia gene panels (green: diagnostic grade; amber: borderline; red: low evidence)

This panel has been curated for use by the BabyScreen+ screening project. It is intended to cover conditions actionable in later childhood and will be offered alongside screening for neurodevelopmental disorders and for pharmacogenomic variants. Criteria used in condition selection: -Analytical validity:the variant spectrum is currently reliably detectable by accredited WGS pipelines. -Clinical validity: the gene-disease relationship is well established (generally corresponding to Strong/Definitive by ClinGen criteria) -Disease onset and actionability: predominantly in childhood -Disease severity: causing significant morbidity or mortality -Diseases with an effective treatment available that alters the natural history of disease and/or where early detection improves outcomes. It includes conditions assessed as having strong actionability in childhood by ClinGen.

Parent terms: is a Screening

Genes on the panel (44):
- ABCC8 (ATP binding cassette subfamily C member 8): green, (monoallelic; Maturity-onset diabetes of the young, type 12, MIM# 621196) PMID:21989597 PMID:34014594
- AIP (AHR interacting HSP90 co-chaperone): red, (monoallelic; Pituitary adenoma predisposition MIM#102200)
- APC (APC regulator of Wnt signaling pathway): red, (monoallelic; Adenomatous polyposis coli MIM#175100)
- APOB (apolipoprotein B): green, (monoallelic; hypercholesterolemia, autosomal dominant, type B MONDO:0007751) PMID:24404629
- CALM1 (calmodulin 1): green, (monoallelic; Ventricular tachycardia, catecholaminergic polymorphic, 4, MIM# 614916)
- CALM2 (calmodulin 2): green, (monoallelic; Catecholaminergic polymorphic ventricular tachycardia MONDO:0017990)
- CASQ2 (calsequestrin 2): green, (monoallelic; Ventricular tachycardia, catecholaminergic polymorphic, 2, MIM# 611938)
- CDC73 (cell division cycle 73): red, (monoallelic; Hyperparathyroidism-jaw tumor syndrome MIM#145001)
- CEL (carboxyl ester lipase): green, (monoallelic; Maturity-onset diabetes of the young, type VIII, 609812) PMID:24062244 PMID:21784842
- COL3A1 (collagen type III alpha 1 chain): green, (monoallelic; Ehlers-Danlos syndrome, vascular type, MIM# 130050)
- DMD (dystrophin): green, (x-linked; Duchenne muscular dystrophy MIM#310200)
- DSC2 (desmocollin 2): green, (both monoallelic and biallelic (but biallelic mutations cause a more severe disease form); Arrhythmogenic right ventricular dysplasia 11, MIM# 610476; Arrhythmogenic right ventricular dysplasia 11 with mild palmoplantar keratoderma and woolly hair, MI)
- DSG2 (desmoglein 2): green, (monoallelic; Arrhythmogenic right ventricular dysplasia 10, MIM# 610193)
- DSP (desmoplakin): green, (both monoallelic and biallelic (but biallelic mutations cause a more severe disease form); Arrhythmogenic right ventricular dysplasia 8, MIM# 607450)
- GCK (glucokinase): green, (monoallelic; MODY, type II, AD (MIM#125851)) PMID:19790256
- HGD (homogentisate 1,2-dioxygenase): green, (biallelic; Alkaptonuria MIM#203500)
- HNF1A (HNF1 homeobox A): green, (monoallelic; MODY, type III , MIM#600496)
- HNF1B (HNF1 homeobox B): green, (monoallelic; Renal cysts and diabetes syndrome, 137920)
- HNF4A (hepatocyte nuclear factor 4 alpha): green, (monoallelic; MODY, type I, OMIM # 125850)
- INS (insulin): green, (both monoallelic and biallelic; monogenic diabetes MONDO:0015967) PMID:18162506 PMID:9884331
- JUP (junction plakoglobin): green, (biallelic; Arrhythmogenic right ventricular dysplasia 12 MIM# 611528; Naxos disease MIM# 601214)
- KCNJ11 (potassium inwardly rectifying channel subfamily J member 11): green, (monoallelic; Monogenic diabetes MONDO:0015967, KCNJ11-related) PMID:32027066 PMID:32376986
- LAMP2 (lysosome associated membrane protein 2): green, (x-linked; Danon disease, MIM# 300257)
- LDLR (low density lipoprotein receptor): green, (monoallelic; Hypercholesterolemia, familial, 1, MIM# 143890)
- LDLRAP1 (low density lipoprotein receptor adaptor protein 1): green, (biallelic; Hypercholesterolemia, familial, 4, MIM# 603813) PMID:4351242
- LOX (lysyl oxidase): green, (monoallelic; Aortic aneurysm, familial thoracic 10, MIM#617168)
- MEN1 (menin 1): green, (monoallelic; Multiple endocrine neoplasia 1, MIM#131100)
- MYH11 (myosin heavy chain 11): green, (monoallelic; Aortic aneurysm, familial thoracic 4, MIM#160745)
- NEUROD1 (neuronal differentiation 1): green, (monoallelic; Maturity-onset diabetes of the young 6, MIM#606394) PMID:25477324 PMID:25684977
- NF2 (NF2, moesin-ezrin-radixin like (MERLIN) tumor suppressor): red, (monoallelic; Schwannomatosis, vestibular	MIM#101000)
- PCSK9 (proprotein convertase subtilisin/kexin type 9): green, (monoallelic; hypercholesterolemia, autosomal dominant, 3 MONDO:0011369) PMID:24404629 PMID:16577715
- PKP2 (plakophilin 2): green, (monoallelic; Arrhythmogenic right ventricular dysplasia 9, MIM# 609040)
- PRKG1 (protein kinase cGMP-dependent 1): green, (monoallelic; Aortic aneurysm, familial thoracic 8, MIM#615436)
- RFX6 (regulatory factor X6): green, (monoallelic; monogenic diabetes MONDO:0015967) PMID:20148032 PMID:25048417
- SCN5A (sodium voltage-gated channel alpha subunit 5): green, (monoallelic; Long QT syndrome 3 (MIM#603830); Brugada syndrome 1, MIM# 601144)
- SMARCAL1 (SNF2 related chromatin remodeling annealing helicase 1): red, (biallelic; Schimke immunoosseous dysplasia MIM#242900)
- SPTLC1 (serine palmitoyltransferase long chain base subunit 1): red, (monoallelic; Amyotrophic lateral sclerosis 27, juvenile MIM#620285)
- STK11 (serine/threonine kinase 11): green, (monoallelic; Peutz-Jeghers syndrome MIM#175200)
- TECRL (trans-2,3-enoyl-CoA reductase like): green, (biallelic; Ventricular tachycardia, catecholaminergic polymorphic, 3, MIM# 614021)
- TNFRSF11B (TNF receptor superfamily member 11b): green, (biallelic; Paget disease of bone 5, juvenile-onset MIM#239000) PMID:25108083
- TRDN (triadin): green, (biallelic; Cardiac arrhythmia syndrome, with or without skeletal muscle weakness, MIM# 615441)
- TTN (titin): red, (monoallelic; Cardiomyopathy, dilated, 1G	MIM#604145) PMID:40796136
- VWF (von Willebrand factor): red, (biallelic; von Willebrand disease, type 3 MIM#277480)
- ZBTB24 (zinc finger and BTB domain containing 24): red, (biallelic; Immunodeficiency-centromeric instability-facial anomalies syndrome 2 MIM#614069)
